# antennal lobe glomerulus VA4

Organism: Drosophila melanogaster
Source: Alliance of Genome Resources curated wild-type expression

Ventro-anterior glomerulus of the adult antennal lobe. It lies ventrolateral to glomerulus VA3 and medial to glomerulus VL1.

Genes expressed here (3):
- caps (capricious): (pupal stage, immunohistochemistry) PMID:19915565; (pupal stage, in situ reporter) PMID:19915565
- Or85d (Odorant receptor 85d): (adult stage, in situ reporter); (adult stage, in situ reporter) PMID:16139208
- sNPF (short neuropeptide F precursor): (adult stage, immunohistochemistry) PMID:20575072; (adult stage, in situ reporter) PMID:20575072

Identifier: FBbt:00003944
Synonyms: antennal glomerulus VA4
Parent terms: is a adult olfactory antennal lobe glomerulus
